Kinome_2012
Homo sapiens, DSigDB

Evidence: kinase inhibitor profiling, Roche panel

Targets (3):
- AURKA (aurora kinase A): Ki 7.94328 nM
- FGFR1 (fibroblast growth factor receptor 1): Ki 10.0 nM
- FLT1 (fms related receptor tyrosine kinase 1): Ki 5.01187 nM
